Organism: Schizosaccharomyces pombe
Source: Gene Ontology annotations
Aspect: biological process
Evidence codes: IBA biological aspect of ancestor

Genes annotated directly (1):
- ura6 (uridylate kinase): involved in, IBA

GO term: UDP biosynthetic process
The chemical reactions and pathways resulting in the formation of UDP, uridine (5'-)diphosphate.
Identifier: GO:0006225
Synonyms: UDP anabolism; UDP biosynthesis; UDP formation; UDP synthesis
Parent terms: is a pyrimidine ribonucleoside diphosphate biosynthetic process; is a pyrimidine ribonucleotide biosynthetic process; is a UDP metabolic process
